Organism: Mus musculus (genes given as human orthologs)
Source: Harmonizome dataset MPO Gene-Phenotype Associations
Set type: phenotype
Association: gene-phenotype associations from phenotyping studies of knockout mice
Measurement: association by various assays depending on phenotype

Genes (400):
ABI1, ADAM10, ADAMTS20, ADGRA2, ADNP, AFDN, AGO2, ALDH1A2, ALKBH1, ALX1, ALX3, AMBRA1, AMT, ANKRD17, APAF1, APC, APH1A, ARHGAP35, ARID1A, ARID3B, ARL13B, ARNT, ATMIN, ATP2C1, AXIN1,
AXIN2, B9D1, BBS4, BCL10, BMP2, BMPR1A, BRCA1, BRCA2, BRD1, BRD2, C2CD3, CALR, CASP8, CASP9, CCDC160, CCNF, CDH2, CDON, CECR2, CELSR1, CENPA, CFL1, CHD7, CHMP5, CHTOP,
CITED2, CNBP, COL2A1, COQ7, CORO1C, CRB2, CREBBP, CRIPTO, CSK, CSNK2A1, CTBP2, CUX2, CYFIP1, CYP26A1, DACT1, DCHS1, DCTN1, DDX11, DEAF1, DISP1, DKK1, DLC1, DLL1, DLL3, DLX5,
DLX6, DNM1L, DNMT1, DNMT3B, DNMT3L, DPH1, DPH3, DVL2, DYNC2LI1, DZIP1, EDN3, EFNA5, EFNB2, EGR2, EHMT1, EHMT2, ELOA, ELP1, EN1, ENPP2, EP300, EP400, EPB41L5, EPCAM, EPHA2,
ERBB3, ERF, F2R, FAT4, FBLN1, FBXL5, FBXW7, FDFT1, FEN1, FERD3L, FGF3, FGF8, FGFR1, FKBP1A, FKBP8, FLRT3, FN1, FOLR1, FOXA2, FOXB1, FOXC1, FOXC2, FOXG1, FOXP4, FREM2,
FSTL1, FURIN, FUZ, FZD3, G6PD, GAS1, GATA3, GATA4, GATAD2A, GBX2, GCM2, GLI2, GLI3, GLMN, GLRX3, GNB1, GPR161, GRHL2, GRHL3, GRIP1, HAND1, HES1, HESX1, HGS, HHAT,
HHIP, HIF1A, HIPK1, HIPK2, HIRA, HLA-DOA, HOXA1, HOXA2, HOXB1, HOXB13, HOXB2, HUS1, IFT122, IFT140, IFT172, IFT25, IFT38, IFT54, IFT57, IFT88, INPP5E, INTU, IPMK, ISL1, ITGA5,
ITGB1, ITGB8, ITPK1, JAG1, JARID2, JUN, KAT2A, KDM2B, KDM6A, KDM8, KIAA0586, KIF3A, KIF3B, KIF7, KIT, KITLG, KMT2B, KRAS, LAMA5, LAMC1, LARP7, LASP1, LATS2, LBX1, LDB1,
LEP, LHX1, LIAS, LLGL1, LMO2, LMO4, LMX1A, LMX1B, LRP2, LRP6, LTBP1, LUZP1, MAFB, MAP3K4, MAP3K7, MARCKS, MARCKSL1, MBD4, MDFI, MDM4, MED1, MED12, MED24, MED31, MEN1,
MESP1, MESP2, MGAT1, MIB1, MKS1, MRTFB, MSGN1, MSX1, MTHFD1, MTHFD1L, MTOR, MTTP, MYC, MYCN, NAT1, NCKAP1, NCSTN, NF1, NODAL, NOG, NOTCH1, NOTO, NR6A1, NUMB, NUP133,
NUP50, OTX2, OVOL2, PAK2, PAK4, PALLD, PATZ1, PAX2, PAX3, PDGFC, PDGFRA, PHACTR4, PHGDH, PHOX2B, PIP5K1C, PKD1, PLAGL1, PLK4, PLOD3, PLPP3, PLXNB2, PMM2, PNPLA6, POFUT1, POR,
PRRX1, PTCH1, PTEN, PTF1A, PTK2, PTK7, PTPN11, PTPN12, PTPN9, QKI, RAB23, RAD17, RAD51D, RAD54L2, RAD9B, RAF1, RAPGEF1, RAPGEF2, RAX, RBL2, RBM12, RC3H1, RERE, RET, REV3L,
RFX4, RGMA, RNF111, ROBO3, RPGRIP1L, RPL38, RPS7, RRN3, RTEL1, RTTN, RYBP, SALL2, SALL4, SCRIB, SCUBE1, SEC24B, SERPINH1, SESTD1, SETD2, SHB, SHH, SHROOM3, SIX1, SIX3, SKI,
SLC25A19, SLC31A1, SLC40A1, SMAD1, SMAD5, SMARCC1, SNX13, SOWAHB, SOX10, SP2, SP8, SPINT2, SPTAN1, SRD5A3, SS18, SSBP3, STIL, STIP1, STK11, STRAP, SUFU, SUZ12, TBC1D32, TBX6, TBXT,
TCOF1, TCTN1, TCTN2, TENM4, TERC, TFAP2A, TFB1M, TFRC, TGFB1, TGFB2, TGFBR1, TMED2, TMEM107, TMEM231, TMEM67, TP53BP2, TRAF4, TRIM28, TRIM71, TRPM6, TSC1, TSC2, TTBK2, TTC21B, TULP3,
TWIST1, TXN2, TXNRD1, UHRF1, UNC5B, USP9X, VANGL2, VCL, WASL, WDPCP, WNT1, WNT3A, XBP1, XIST, XRCC2, YBX1, ZDHHC15, ZEB1, ZEB2, ZFP36L1, ZIC2, ZIC3, ZIC5, ZNF148, ZNRF3

Set: abnormal neural tube morphology/development
any structural anomaly of or development of the hollow epithelial tube found on the dorsal side of the vertebrate embryo that develops into the central nervous system (i.e. brain and spinal cord) (Mammalian Phenotype Ontology, MP_0002151)
Link: http://www.informatics.jax.org/searches/Phat.cgi?id=MP:0002151
